Organism: Homo sapiens
Source: ChEA3 tissue library, breast
Content: genes co-expressed with the factor in samples of this tissue

Co-expressed genes (300):
SOST, ANKRD63, RABL2B, LINC02694, CICP13, FEM1AP2, GPHA2, RBFOX3, TBC1D22A, INKA2, TMEM97P2, RP4-614C10.1, OTOG, ZNF526, STRC, KRTAP10-10, FEM1AP4, HNRNPA1P40, LILRP1, TMEM273, CCDC149, AC007908.1, MIPEPP1, LLNLF-136C3.1, OR52A1,
NUTM1, AL360294.1, AC090505.5, RFPL3, RP11-478B9.3, AC007136.1, MRPS33P3, RP4-593A12.1, MED15P6, RP11-544H14.1, TAAR5, NEK4P2, PRAMEF26, GGTLC4P, KRTAP9-3, GAMTP2, IGHV2OR16-5, AKR1B1P6, KCNK16, MTND2P20, RP11-615I2.3, DKKL1, FAM220BP, ABC9-43961700F1.1, OR6C4,
MED15P7, MYCLP2, KRT18P4, RP11-158L12.2, EXOSC3P2, AC069154.4, OR5B3, KRTAP9-2, AKR1D1P1, CEACAMP5, RP11-118D22.3, PRDX3P3, MTCYBP10, P2RX6, IGHV3OR16-16, RP11-278L15.4, RP11-434C1.5, CDK20, FLYWCH1P1, OLIG3, RP11-575G13.3, RP11-88L20.1, TECTB, ARGFXP1, KLF14,
CTD-2343P13.1, AC009014.3, RP11-385M4.3, RPS12P15, RP11-359P18.5, HNRNPA1P69, AC073091.2, RP11-48O20.5, RP4-810F7.1, GGTLC5P, OR52B2, RP5-1059H15.1, RP11-638O6.1, ELOCP32, ZP3, ANKS6, CCL17, MTHFD2P4, DNAJB3P, AC073150.6, AC004987.10, RP11-224O19.5, RP11-21G20.4, MAGEB5, AF121897.4,
RP11-758H6.1, ARL5AP2, PLEKHD1, C9orf85, CA15P1, RP11-427E4.1, RP11-278L15.3, RP11-98P2.1, GLI1, RP11-98L5.5, HOXB1, GGT3P, RP11-138A23.1, RP4-663N10.3, CTC-327F10.1, CTD-2315A10.2, IGKV2OR2-1, TP53TG3GP, ACCS, RP11-12A20.4, CCNB1IP1P1, RP11-366M4.18, REXO1L3P, GSTA5, SPATA31C2,
QRSL1P2, AC005077.5, AL133247.3, CES4A, MTND4P25, ESCO1, MTND4P21, ATOH1, ELOCP30, GOLGA2P1, RP4-753D5.3, STRCP1, UNC93B6, RP11-986E7.2, RP11-365D9.1, CCDC187, RP11-228G3.1, RP11-295B17.6, MAGEL2, JADE2, OR4R3P, RP11-265D19.7, RFPL3S, PRAMEF11, KRTAP12-3,
HMGB4, AKR1B10P1, CEND1, RP11-740D6.3, YRDCP2, COL26A1, CDIPTOSP, RCC2P7, ZNF423, OR1P1, RAB9BP1, OR5AK3P, RP11-813B8.2, PIP5K1P2, OR51R1P, FEM1AP1, GAS2L2, GGT8P, RP11-144A16.5, PHB1P2, RPL7P25, HYAL6P, CTD-2008P7.7, KIAA1614, CTD-2336O2.2,
RCC2P5, FSD1, TEX56P, RP11-428F18.2, RAET1M, CFC1B, CCNT2P1, NUP210P1, ANKRD33, RPS11P6, C19orf84, VAX2, HCN4, MTND6P10, RNF113B, ZNF16, SH3GL2, PHKBP1, TRBV6-4, MTND5P23, SIGLEC11, CCDC140, OR51I1, KRTAP9-8, BPIFA4P,
GPN2, RP11-344L13.1, GPR3, OR10N1P, GUCY2GP, MROH3P, DCAF13P3, RNF138P2, GPR61, NME1P1, RP11-249C24.12, OR8B12, GS1-259H13.13, RP11-272M24.2, RP4-609E1.2, OR10AF1P, SPATA22, PHB1P14, PRPH, IGHVIII-67-4, OR51E1, RP11-841C19.4, GRAMD4P1, AF003529.2, CCL24,
RPL5P16, CFL1P7, SPATA31E2P, RILP, C1orf94, RP11-507J18.1, ZNF214, RP6-186E3.1, RP11-191L9.5, RP3-455E7.1, BNIP3P2, RP11-96K14.1, OR5AL1, SATL1, ZNF346, ITIH6, ZNF790, IL31RA, PRAMEF17, KCNK4, RP3-486D24.1, OR7E4P, OR10J6P, ZNF587P1, STKLD1,
BCLAF1P1, KLF18, C2CD4D, GOLGA8S, EIF2AP4, RP3-474G15.1, OR4F5, UBE3AP2, SNX18P23, AC074117.13, CSTP2, GTF3AP6, SPDYE19P, RP11-505K9.3, AC009541.1, ROBO3, AC005722.4, RP11-12A20.13, RP13-580B18.2, LMBR1L, CDC20P1, AC213203.1, UNGP1, IGHV1OR15-2, TUBB8P5,
GGTLC3, ACER1, VN1R96P, C5orf67, HAUS8, TPTE2, STK32A, LHX6, RP11-534I8.1, RP11-468N14.10, AL928654.7, PTGER1, MTHFD1P1, GAPDHP1, RPL23AP54, NPC1L1, SLC35E4, LL0XNC01-16G2.1, RAB43, SRMP1, FAR2, RFPL2, MS4A4E, KRTAP4-6, ZNF705G

Transcription factor: GLI2 (GLI family zinc finger 2)
